Abscess
Homo sapiens, Harmonizome dataset DisGeNET Gene-Phenotype Associations

Link: https://www.disgenet.org/browser/0/1/0/C0000833
Set type: phenotype
Association: gene-phenotype associations curated from genetic association studies
Measurement: genetic association by data aggregation from genome-wide association and other genetic association studies

Genes (93):
- ACCS (1-aminocyclopropane-1-carboxylate synthase homolog (inactive))
- ACSS2 (acyl-CoA synthetase short chain family member 2)
- ADAM17 (ADAM metallopeptidase domain 17)
- AGER (advanced glycosylation end-product specific receptor)
- ALB (albumin)
- AQP4 (aquaporin 4)
- AZIN2 (antizyme inhibitor 2)
- AZU1 (azurocidin 1)
- BET1 (Bet1 golgi vesicular membrane trafficking protein)
- CAT (catalase)
- CD44 (CD44 molecule (IN blood group))
- CD46 (CD46 molecule)
- CEACAM8 (CEA cell adhesion molecule 8)
- CHRM3 (cholinergic receptor muscarinic 3)
- CRP (C-reactive protein)
- CTH (cystathionine gamma-lyase)
- CXCL2 (C-X-C motif chemokine ligand 2)
- CXCL8 (C-X-C motif chemokine ligand 8)
- DECR1 (2,4-dienoyl-CoA reductase 1)
- ESR1 (estrogen receptor 1)
- F2R (coagulation factor II thrombin receptor)
- FKBP10 (FKBP prolyl isomerase 10)
- FKBP1A (FKBP prolyl isomerase 1A)
- FKBP1B (FKBP prolyl isomerase 1B)
- FKBP2 (FKBP prolyl isomerase 2)
- FKBP3 (FKBP prolyl isomerase 3)
- FKBP4 (FKBP prolyl isomerase 4)
- FKBP5 (FKBP prolyl isomerase 5)
- FKBP7 (FKBP prolyl isomerase 7)
- FKBP9 (FKBP prolyl isomerase 9)
- FLNA (filamin A)
- GABPA (GA binding protein transcription factor subunit alpha)
- GADL1 (GAD like acidic amino acid decarboxylase 1)
- GALNS (galactosamine (N-acetyl)-6-sulfatase)
- GAST (gastrin)
- GORASP1 (golgi reassembly stacking protein 1)
- HDLBP (high density lipoprotein binding protein)
- HEBP1 (heme binding protein 1)
- HSPD1 (heat shock protein family D (Hsp60) member 1)
- ICAM1 (intercellular adhesion molecule 1)
- IFNG (interferon gamma)
- IL10 (interleukin 10)
- IL17A (interleukin 17A)
- IL1A (interleukin 1 alpha)
- IL1B (interleukin 1 beta)
- IL22 (interleukin 22)
- IL6 (interleukin 6)
- LOX (lysyl oxidase)
- LTB4R (leukotriene B4 receptor)
- MAPK8IP2 (mitogen-activated protein kinase 8 interacting protein 2)
- MMP9 (matrix metallopeptidase 9)
- MSC (musculin)
- MUC1 (mucin 1, cell surface associated)
- MYD88 (MYD88 innate immune signal transduction adaptor)
- MYOM2 (myomesin 2)
- NARS1 (asparaginyl-tRNA synthetase 1)
- NES (nestin)
- NFE2L2 (NFE2 like bZIP transcription factor 2)
- NHS (NHS actin remodeling regulator)
- NKTR (natural killer cell triggering receptor)
- NOD2 (nucleotide binding oligomerization domain containing 2)
- NT5E (5'-nucleotidase ecto)
- NUCB1 (nucleobindin 1)
- PAGR1 (PAXIP1 associated glutamate rich protein 1)
- PANX1 (pannexin 1)
- PDCD10 (programmed cell death 10)
- PLA2G15 (phospholipase A2 group XV)
- PLG (plasminogen)
- PPIL1 (peptidylprolyl isomerase like 1)
- PPIL2 (peptidylprolyl isomerase like 2)
- PPIL3 (peptidylprolyl isomerase like 3)
- PPIL4 (peptidylprolyl isomerase like 4)
- PPIL6 (peptidylprolyl isomerase like 6)
- PSTPIP1 (proline-serine-threonine phosphatase interacting protein 1)
- RELA (RELA proto-oncogene, NF-kB subunit)
- ROS1 (ROS proto-oncogene 1, receptor tyrosine kinase)
- SCO1 (synthesis of cytochrome C oxidase 1)
- SERPINE1 (serpin family E member 1)
- SLBP (stem-loop histone mRNA binding protein)
- SLC9A6 (solute carrier family 9 member A6)
- SMUG1 (single-strand-selective monofunctional uracil-DNA glycosylase 1)
- SPNS1 (SPNS lysolipid transporter 1, lysophospholipid)
- STAM2 (signal transducing adaptor molecule 2)
- STAT2 (signal transducer and activator of transcription 2)
- SYT1 (synaptotagmin 1)
- TFF1 (trefoil factor 1)
- TIRAP (TIR domain containing adaptor protein)
- TLR1 (toll like receptor 1)
- TLR4 (toll like receptor 4)
- TLR6 (toll like receptor 6)
- TNF (tumor necrosis factor)
- TSPO (translocator protein)
- WNK1 (WNK lysine deficient protein kinase 1)
